Organism: Rattus norvegicus
Source: Gene Ontology annotations
Aspect: molecular function
Evidence codes: IBA biological aspect of ancestor; IEA electronic annotation; ISO sequence orthology

Genes annotated directly (1):
- Dera: enables, IEA; IBA; ISO

GO term: deoxyribose-phosphate aldolase activity
Catalysis of the reaction: 2-deoxy-D-ribose 5-phosphate = D-glyceraldehyde 3-phosphate + acetaldehyde.
Identifier: GO:0004139
Parent terms: is a aldehyde-lyase activity
